Structure: sternebra pre-cartilage condensation
Species: Mus musculus
Database: Alliance of Genome Resources curated wild-type expression
Identifier: EMAPA:18345
Parent terms: is a pectoral-thoracic pre-cartilage condensation; part of sternum
Aspect: anatomical structure

Genes expressed here (4):
- Rarg (retinoic acid receptor, gamma): (TS22, RNA in situ) PMID:2161730
- Bmp5 (bone morphogenetic protein 5): (TS22, RNA in situ) PMID:9012517
- Adamts9 (ADAM metallopeptidase with thrombospondin type 1 motif 9): (TS22, RNA in situ) PMID:15939373
- Pax1 (paired box 1): (TS22, RNA in situ) PMID:2453291
